# testis (part 2 of 12)

Organism: Mus musculus
Source: Alliance of Genome Resources curated wild-type expression
Aspect: anatomical structure

Genes expressed here, continued:
- Cdk6: (TS28, knock-in reporter) PMID:24194600; (TS28, RT-PCR) PMID:24982181
- Oxtr: (TS28, knock-in reporter) PMID:24194600
- Tcf20: (TS23, RNA in situ); (TS28, northern) PMID:10849425
- Ccl5: (TS23, RNA in situ)
- Pkig: (TS23, RNA in situ)
- Nbas: (TS28, RT-PCR) PMID:26025256
- Slco4c1: (TS21, RNA in situ) PMID:19334288; (TS21, RNA in situ)
- Ssc5d: (TS28, western) PMID:21217009; (TS28, RT-PCR) PMID:21217009; 1 more
- Acta2: (TS22, immunohistochemistry) PMID:35317954; (TS28, immunohistochemistry) PMID:23499552
- Hoxd1: (TS22, RNA in situ) PMID:11731253
- Colec10: (TS28, RT-PCR) PMID:12450124
- Krit1: (TS28, knock-in reporter) PMID:24194600
- Pknox1: (TS23, RNA in situ); (TS28, western) PMID:10381567; 3 more
- Tcf12: (TS23, RNA in situ)
- Kif7: (TS28, northern) PMID:16459297
- Ash2l: (TS23, RNA in situ); (TS28, knock-in reporter) PMID:24194600
- Ints12: (TS28, knock-in reporter) PMID:24194600
- Strn4 (striatin, calmodulin binding protein 4): (TS28, knock-in reporter) PMID:24194600
- Foxn2: (TS23, RNA in situ); (TS23, RNA in situ) PMID:21267068; 1 more
- Gmip: (TS28, knock-in reporter) PMID:24194600
- Steap2: (TS28, knock-in reporter) PMID:24194600
- Dlx5: (TS28, RT-PCR) PMID:22154806; (TS28, RT-PCR) PMID:15362572; 4 more
- Rbx1: (TS23, RNA in situ)
- Nedd1: (TS28, northern) PMID:8157664
- Ptpru: (TS28, knock-in reporter) PMID:24194600; (TS28, northern) PMID:9054423; 1 more
- Lcn10: (TS28, knock-in reporter) PMID:24194600
- Foxj3: (TS23, RNA in situ)
- Gsdmc: (TS28, RNA in situ)
- Fmnl3: (TS28, knock-in reporter) PMID:24194600
- Kifc2: (TS28, knock-in reporter) PMID:24194600
- Kdelr1 (KDEL (Lys-Asp-Glu-Leu) endoplasmic reticulum protein retention receptor 1): (TS23, RNA in situ)
- Srrm1: (TS20, RNA in situ) PMID:19334288; (TS20, RNA in situ)
- Macir: (TS28, knock-in reporter) PMID:24194600
- Ppp4r2: (TS28, knock-in reporter) PMID:24194600
- Ncapg2: (TS28, northern) PMID:14729962
- Trip13: (TS28, western) PMID:17696610; (TS28, knock-in reporter) PMID:24194600; 3 more
- Kdm5c (lysine demethylase 5C): (TS23, RNA in situ)
- Anxa5: (TS28, RT-PCR)
- Epha3: (TS28, northern) PMID:1657122
- Bcl3: (TS28, knock-in reporter) PMID:24194600
- Aspn: (TS20, RNA in situ); (TS28, northern) PMID:11152695
- Alpl: (TS28, RT-PCR) PMID:2133555; (TS28, RT-PCR) PMID:31289197; 1 more
- Hlcs: (TS28, RT-PCR) PMID:12466854
- Neurod1: (TS23, RNA in situ)
- Rab34: (TS28, knock-in reporter) PMID:24194600
- Dock1: (TS28, northern) PMID:18820033
- Zfp526: (TS23, RNA in situ)
- Igfbp7: (TS21, RNA in situ); (TS21, RNA in situ) PMID:19334288; 4 more
- Sult2a1 (sulfotransferase family 2A, dehydroepiandrosterone (DHEA)-preferring, member 1): (TS28, RT-PCR) PMID:12639899
- Cyp2s1: (TS28, RT-PCR) PMID:15752708; (TS28, RT-PCR) PMID:12745259
- Mrps31: (TS28, RT-PCR) PMID:32987154
- Cd99: (TS28, northern) PMID:15978751
- Mlph: (TS28, RT-PCR) PMID:12221080; (TS28, northern) PMID:11504925
- Kcnk18: (TS28, knock-in reporter) PMID:24194600
- Hif1a: (TS28, RT-PCR) PMID:27148974; (TS28, RT-PCR) PMID:9558407; 6 more
- Cnn1: (TS28, RT-PCR) PMID:22157009
- Foxo1: (TS28, knock-in reporter) PMID:24194600; (TS23, RNA in situ)
- Ung: (TS28, northern) PMID:10871356
- Ncald: (TS28, knock-in reporter) PMID:24194600
- Ypel1: (TS28, knock-in reporter) PMID:24194600
- Agpat4: (TS28, knock-in reporter) PMID:24194600
- Nup58 (nucleoporin 58): (TS23, RNA in situ) PMID:21267068
- Tdrd12 (tudor domain containing 12): (TS23, RNA in situ) PMID:21267068; (TS28, northern) PMID:12787504; 1 more
- Atp5pf: (TS22, RNA in situ) PMID:12466854; (TS28, RT-PCR) PMID:12466854
- Gadd45g: (TS20, RT-PCR) PMID:23516551
- Gpd1: (TS21, RNA in situ); (TS21, RNA in situ) PMID:19334288
- Sebox: (TS28, RT-PCR) PMID:18753614; (TS28, RT-PCR) PMID:22805237
- Otp: (TS28, knock-in reporter) PMID:24194600; (TS23, RNA in situ)
- Hmgn5: (TS28, northern) PMID:10692437; (TS23, RNA in situ)
- Prelid1: (TS28, northern) PMID:22666421
- Col27a1: (TS28, RT-PCR) PMID:12714037
- Hira: (TS28, RT-PCR) PMID:14614146
- Penk: (TS28, RT-PCR); (TS28, knock-in reporter) PMID:24194600
- Mat2a: (TS28, knock-in reporter) PMID:24194600; (TS28, RT-PCR) PMID:30265288
- St6gal1: (TS28, RT-PCR) PMID:10381338
- Nabp2: (TS28, RT-PCR) PMID:23459151; (TS28, western) PMID:23459151
- Neurl2: (TS28, knock-in reporter) PMID:24194600
- Naxe: (TS28, knock-in reporter) PMID:24194600
- Cripto: (TS22, RT-PCR) PMID:26654129; (TS22, RT-PCR) PMID:23034635; 13 more
- Gja5: (TS25, RT-PCR) PMID:15255617
- Meis2: (TS28, RT-PCR) PMID:9337137
- Slc22a12: (TS28, knock-in reporter); (TS28, RT-PCR)
- Insl3: (TS26, RNase protection) PMID:10650968; (TS22, RT-PCR) PMID:30067986; 7 more
- Pbx3: (TS28, knock-in reporter) PMID:24194600; (TS28, RT-PCR) PMID:11335119; 1 more
- Igflr1: (TS28, knock-in reporter) PMID:24194600
- Usp42: (TS23, northern) PMID:16904385; (TS20, northern) PMID:16904385; 1 more
- Tnpo2 (transportin 2 (importin 3, karyopherin beta 2b)): (TS28, knock-in reporter) PMID:24194600
- Ctsc (cathepsin C): (TS28, RT-PCR)
- Map1lc3a: (TS28, RT-PCR) PMID:31059511
- Mat2b: (TS28, RT-PCR) PMID:30265288
- Usp9x: (TS28, RT-PCR) PMID:9384609; (TS28, RT-PCR) PMID:12023983; 8 more
- Eps8l1 (EPS8 signaling adaptor L1): (TS28, RT-PCR) PMID:14565974; (TS28, northern) PMID:14565974
- Pik3r2: (TS28, northern) PMID:7542745
- Nbr1: (TS28, knock-in reporter) PMID:24194600; (TS23, RNA in situ)
- Sp4: (TS21, RNA in situ) PMID:8660867; (TS23, RNA in situ); 1 more
- Aurkc: (TS28, northern); (TS28, RNA in situ)
- E4f1: (TS28, northern) PMID:9530632; (TS23, RNA in situ)
- Taf15: (TS28, western) PMID:11422378
- Samd9l: (TS28, knock-in reporter) PMID:24194600
- Kcnj2: (TS28, RT-PCR)
- Dmac2l: (TS28, knock-in reporter) PMID:24194600
- Nfu1: (TS28, northern) PMID:12915448
- Dbx2: (TS23, RNA in situ)
- Sin3a: (TS23, RNA in situ)
- Ttc36: (TS28, western) PMID:27826126; (TS28, RT-PCR) PMID:27826126
- Mrpl57: (TS28, RT-PCR) PMID:32987154
- Cbx1 (chromobox 1): (TS28, northern) PMID:1708124; (TS28, northern); 1 more
- Flot2: (TS28, RT-PCR)
- Srms: (TS28, RT-PCR)
- Prdm4 (PR domain containing 4): (TS21, RNA in situ) PMID:23918801; (TS23, RNA in situ); 2 more
- Sorl1 (sortilin-related receptor, LDLR class A repeats-containing): (TS28, northern) PMID:9726247; (TS28, knock-in reporter) PMID:24194600
- Phpt1: (TS28, knock-in reporter) PMID:24194600
- Dtx3l: (TS23, RNA in situ)
- Psd2: (TS20, RNA in situ); (TS21, RNA in situ); 1 more
- Vrk2: (TS28, RT-PCR) PMID:12417526
- Rnf167: (TS23, RNA in situ)
- Irak1: (TS28, northern) PMID:8663605
- Abcb6: (TS28, northern) PMID:16467350
- Ube2l3: (TS28, northern) PMID:8901595
- Hes7: (TS23, RNA in situ)
- Atp13a2 (ATPase type 13A2): (TS28, knock-in reporter) PMID:24194600
- Nefl: (TS28, RT-PCR)
- Idi1: (TS23, RNA in situ) PMID:21267068
- Ctdspl2: (TS28, knock-in reporter) PMID:24194600
- Irx6: (TS20, RT-PCR) PMID:20969841; (TS21, RT-PCR) PMID:20969841; 2 more
- Cacnb2: (TS28, knock-in reporter) PMID:24194600
- Ube2q1: (TS28, RT-PCR) PMID:23108111; (TS28, northern) PMID:23108111
- Cblc: (TS28, northern) PMID:11162497; (TS23, RNA in situ)
- Cdh11: (TS23, RT-PCR) PMID:8879495; (TS22, RT-PCR) PMID:15533830; 7 more
- Ddx41: (TS23, RNA in situ) PMID:21267068
- Hacd1: (TS28, RT-PCR) PMID:26160855; (TS28, northern) PMID:10644438
- Cox7c: (TS28, northern) PMID:9615220; (TS28, knock-in reporter) PMID:24194600
- Ppp1r35: (TS28, knock-in reporter) PMID:24194600
- Lcn2: (TS28, knock-in reporter) PMID:24194600
- Slc19a1: (TS22, RNA in situ) PMID:12466854
- Ssr2: (TS23, RNA in situ)
- Cnot7: (TS28, western) PMID:21741365; (TS23, RNA in situ)
- Coq4: (TS28, northern) PMID:12051830; (TS26, northern) PMID:12051830
- Lrrc51: (TS28, knock-in reporter) PMID:24194600
- Supv3l1 (suppressor of var1, 3-like 1 (S. cerevisiae)): (TS28, western) PMID:19937380; (TS28, knock-in reporter) PMID:19937380
- Hsd3b4: (TS28, western) PMID:9075693
- Wnt8b (WNT family member 8B): (TS23, RNA in situ)
- Mtmr2: (TS28, RT-PCR); (TS28, knock-in reporter)
- Cep295nl: (TS28, knock-in reporter) PMID:24194600; (TS28, RT-PCR) PMID:16985004; 2 more
- Cebpz: (TS23, RNA in situ); (TS28, RT-PCR)
- Zfp213: (TS23, RNA in situ)
- Stbd1: (TS23, RNA in situ)
- Rad51: (TS28, western) PMID:8602360; (TS28, northern) PMID:8602360
- Plekhj1: (TS22, RT-PCR) PMID:11602354
- Mfap1b: (TS20, RNA in situ) PMID:19334288; (TS20, RNA in situ)
- Mob2: (TS28, knock-in reporter) PMID:24194600
- Ppfia1: (TS28, western) PMID:21618221
- Ddr2: (TS21, RNA in situ); (TS21, RNA in situ) PMID:19334288
- Rnd3: (TS28, RT-PCR) PMID:23630292; (TS28, knock-in reporter) PMID:24194600
- R3hcc1l: (TS28, knock-in reporter) PMID:24194600
- Mknk2 (MAP kinase-interacting serine/threonine kinase 2): (TS23, RNA in situ); (TS28, northern) PMID:9155017
- Prrx2: (TS23, RNA in situ); (TS28, RT-PCR) PMID:18304314
- Tle6: (TS23, RNA in situ); (TS23, RNA in situ) PMID:21267068; 1 more
- Obox4: (TS23, RNA in situ)
- Mtmr3: (TS28, knock-in reporter) PMID:24194600
- Hnrnpk: (TS28, northern) PMID:19170760
- Morc3: (TS22, RNA in situ) PMID:12466854; (TS28, RT-PCR) PMID:12466854
- Tcf3: (TS23, RNA in situ)
- Riok2: (TS20, RNA in situ); (TS28, knock-in reporter) PMID:24194600
- Olig1: (TS28, RT-PCR) PMID:15939374
- Eif2ak2: (TS28, RT-PCR) PMID:12161430
- Ndufa9: (TS23, RNA in situ) PMID:21267068
- Mapkbp1: (TS28, knock-in reporter) PMID:24194600
- Pax6: (TS23, RNA in situ)
- Jak1: (TS28, RT-PCR); (TS23, RNA in situ)
- Serpinb6c: (TS28, RT-PCR) PMID:16175637
- Rad50: (TS28, RT-PCR) PMID:8910585; (TS28, northern) PMID:8910585
- Tmco6: (TS28, knock-in reporter) PMID:24194600
- Fh1: (TS28, northern) PMID:9032278
- Pdlim5: (TS23, RNA in situ)
- Ppp2r3a: (TS28, northern) PMID:18715506
- Mboat7: (TS28, western) PMID:23097495; (TS28, knock-in reporter) PMID:24194600
- Odf1: (TS28, RT-PCR) PMID:16024815; (TS28, knock-in reporter) PMID:24194600
- Gsc2: (TS28, RT-PCR) PMID:9441739; (TS28, RT-PCR) PMID:9700206; 2 more
- Erbb4: (TS21, RT-PCR) PMID:25142465
- Gp1bb: (TS28, northern) PMID:11709542; (TS28, RT-PCR) PMID:11709542
- Zzef1: (TS28, knock-in reporter) PMID:24194600
- Egfr: (TS23, RNA in situ)
- Rerg: (TS20, RT-PCR) PMID:19864314; (TS21, RT-PCR) PMID:19864314
- Aurka: (TS28, knock-in reporter) PMID:24194600; (TS28, northern) PMID:9205101; 1 more
- Zfp692: (TS23, RNA in situ)
- Isca1: (TS28, knock-in reporter) PMID:24194600
- Pla2g10: (TS28, knock-in reporter) PMID:24194600; (TS28, northern) PMID:10531313
- Pvalb: (TS28, RT-PCR)
- Chd1: (TS28, RT-PCR) PMID:24982181
- Mbtps1 (membrane-bound transcription factor peptidase, site 1): (TS21, RNA in situ)
- Ppfia2: (TS28, western) PMID:21618221; (TS28, knock-in reporter) PMID:24194600
- Phc1: (TS28, western) PMID:9571155; (TS20, RNA in situ); 1 more
- Akap1: (TS28, northern) PMID:9065479
- Acap1: (TS28, RT-PCR) PMID:27330119; (TS28, knock-in reporter) PMID:24194600
- Dvl2: (TS28, RT-PCR); (TS28, RNase protection) PMID:8887313
- Pabpc1: (TS28, northern) PMID:9883581; (TS28, RT-PCR) PMID:15630085; 2 more
- Cradd: (TS28, RT-PCR) PMID:9806843; (TS28, northern) PMID:9806843
- Spmap2: (TS28, knock-in reporter) PMID:24194600
- Gcm2: (TS23, RNA in situ)
- Il4: (TS22, immunohistochemistry) PMID:11599050; (TS28, immunohistochemistry) PMID:11599050
- Cyp2c29: (TS28, RT-PCR) PMID:12745259
- Atp5mc1: (TS21, RNA in situ); (TS21, RNA in situ) PMID:19334288
- Psmc6: (TS28, knock-in reporter) PMID:24194600
- Mrpl41: (TS28, RT-PCR) PMID:32987154
- Ptgr1: (TS23, RNA in situ)
- Cyp46a1: (TS28, RT-PCR) PMID:12745259
- Slc7a5: (TS23, RNA in situ) PMID:21267068
- Rnf17: (TS23, RNA in situ); (TS28, western) PMID:19345099
- Adam24: (TS20, RNA in situ)
- Med17: (TS23, RNA in situ)
- Ypel3: (TS28, knock-in reporter) PMID:24194600
- Tdpoz2: (TS28, RT-PCR) PMID:14693377
- Atp5mg (ATP synthase membrane subunit g): (TS28, knock-in reporter) PMID:24194600
- Heg1: (TS28, knock-in reporter) PMID:24194600
- Zmat3: (TS23, RNA in situ)
- Hyls1: (TS23, RNA in situ) PMID:15843405
- D11Pas33: (TS28, RT-PCR) PMID:12383505
- Banf2 (BANF family member 2): (TS28, RT-PCR) PMID:33951625
- Smarca5: (TS23, RNA in situ); (TS28, northern) PMID:11359880; 1 more
- Xiap: (TS28, RT-PCR)
- Gabrp (gamma-aminobutyric acid type A receptor subunit pi): (TS28, RT-PCR); (TS28, knock-in reporter)
- Ift70a2: (TS28, knock-in reporter) PMID:24194600
- Slc35b4: (TS28, knock-in reporter) PMID:24194600
- Katna1: (TS28, RT-PCR) PMID:30448058
- Rnf24: (TS23, RNA in situ)
- Zfp879: (TS23, RNA in situ)
- Ctdsp1: (TS28, knock-in reporter) PMID:24194600; (TS23, RNA in situ)
- Wasf1: (TS28, RT-PCR) PMID:12856283
- Rnf145: (TS23, RNA in situ)
- Fndc5: (TS28, northern) PMID:12112469; (TS28, northern) PMID:12384288
- Sgsm2: (TS28, northern) PMID:17509819
- Cyp11a1: (TS21, RT-PCR) PMID:35921234; (TS21, RT-PCR) PMID:32274496; 30 more
- Usp8: (TS28, western) PMID:11500497; (TS28, northern) PMID:11500497
- Tcf23: (TS23, RNA in situ)
- Cilk1: (TS28, knock-in reporter) PMID:24194600
- Serpinb3b: (TS21, RNA in situ)
- Brpf1: (TS28, RT-PCR) PMID:26677226; (TS28, knock-in reporter) PMID:24646517; 1 more
- Arx: (TS22, RT-PCR) PMID:32274496; (TS21, RT-PCR) PMID:32274496; 2 more
- R3hdm1: (TS28, knock-in reporter) PMID:24194600
- Afap1l2: (TS28, knock-in reporter) PMID:24194600
- Siglece: (TS28, northern) PMID:11171044
- Lmbr1 (limb region 1): (TS28, RT-PCR)
- Hoxc8: (TS28, northern) PMID:1353983; (TS28, RT-PCR); 2 more
- Pcsk6 (proprotein convertase subtilisin/kexin type 6): (TS23, RNA in situ) PMID:21267068
- Blm: (TS28, northern) PMID:9808625; (TS28, RT-PCR) PMID:14642567
- Mir344b: (TS28, RT-PCR) PMID:27034842
- Pcyox1 (prenylcysteine oxidase 1): (TS20, RNA in situ)
- Snca: (TS28, northern) PMID:9601701
- H1f7: (TS28, RT-PCR) PMID:29659998
- Paral1: (TS23, RNA in situ) PMID:21267068
- Afg1l (AFG1 like ATPase): (TS28, RT-PCR) PMID:12079282
- Tlnrd1: (TS28, northern) PMID:11247670
- Plk1 (polo like kinase 1): (TS28, northern) PMID:21772266
- Amer2: (TS22, RNA in situ) PMID:20503382
- Lpcat1: (TS28, knock-in reporter) PMID:24194600
- Tiam2: (TS28, northern) PMID:10364228
- Rhpn1: (TS23, RNA in situ) PMID:21267068; (TS28, knock-in reporter) PMID:24194600
- Sbk1: (TS28, knock-in reporter) PMID:24194600
- Sufu: (TS28, western) PMID:16958114; (TS28, western) PMID:14611647; 2 more
- Kcnma1 (potassium large conductance calcium-activated channel, subfamily M, alpha member 1): (TS28, RT-PCR) PMID:16081418; (TS28, RT-PCR)
- Slc45a3: (TS28, knock-in reporter) PMID:24194600; (TS23, RNA in situ) PMID:21267068
- Stk35os1: (TS28, northern) PMID:29970477; (TS28, RT-PCR) PMID:29970477
- Cyp4f13: (TS28, RT-PCR) PMID:12745259
- Wfikkn1 (WAP, FS, Ig, KU, and NTR-containing protein 1): (TS28, RT-PCR) PMID:31960486
- Asb15: (TS28, knock-in reporter) PMID:24194600
- Pip4k2a: (TS23, RNA in situ) PMID:21267068
- Slc39a2: (TS28, RT-PCR) PMID:14525987
- Map3k12: (TS28, knock-in reporter) PMID:24194600; (TS23, RNA in situ)
- Gprc5d (G protein-coupled receptor, family C, group 5, member D): (TS28, knock-in reporter) PMID:24194600; (TS28, RT-PCR) PMID:15677768
- Mmp7 (matrix metallopeptidase 7): (TS28, RT-PCR) PMID:7579699; (TS28, northern) PMID:7579699
- Gstz1: (TS28, knock-in reporter) PMID:24194600
- Fhl5: (TS23, RNA in situ)
- H2-T24: (TS28, RT-PCR) PMID:18416856
- Snx18: (TS28, knock-in reporter) PMID:24194600
- Afmid: (TS28, knock-in reporter) PMID:24194600
- Hoxa7: (TS28, RT-PCR); (TS23, RNA in situ)
- Ccnd2: (TS28, knock-in reporter) PMID:24194600; (TS20, RT-PCR) PMID:32274496; 7 more
- Rfng: (TS28, northern) PMID:10341080
- Tiprl: (TS28, knock-in reporter) PMID:24194600
- Arpc1b: (TS21, RNA in situ) PMID:19334288; (TS21, RNA in situ)
- Rgcc: (TS28, knock-in reporter) PMID:24194600
- Hars1: (TS28, RT-PCR)
- Hells: (TS28, knock-in reporter) PMID:24194600
- Myoc: (TS28, northern) PMID:10320784
- Ibtk: (TS23, RNA in situ)
- Rbm26: (TS28, knock-in reporter) PMID:24194600; (TS28, RT-PCR) PMID:20339383; 1 more
- Coro2a: (TS28, northern) PMID:9778037
- Stat2: (TS23, RNA in situ)
- Ighm (immunoglobulin heavy constant mu): (TS23, RT-PCR) PMID:24048575; (TS28, RT-PCR) PMID:24048575; 2 more
- B230117O15Rik: (TS20, RNA in situ)
- Prdm15: (TS23, RNA in situ); (TS28, RT-PCR) PMID:12466854
- Dnajc15: (TS28, knock-in reporter) PMID:24194600; (TS21, RNA in situ); 1 more
- Tdp1: (TS23, RT-PCR) PMID:20339383; (TS28, RT-PCR) PMID:20339383; 1 more
- Kpna6: (TS28, RT-PCR) PMID:26399853
- Etnk2: (TS25, RNA in situ) PMID:15161093; (TS28, RT-PCR) PMID:18755794; 5 more
- Septin5: (TS28, knock-in reporter) PMID:24194600; (TS28, RT-PCR) PMID:14614146; 2 more
- Meltf: (TS28, northern) PMID:15716025; (TS28, RT-PCR) PMID:15716025
- Senp8: (TS23, RNA in situ) PMID:21267068
- Naip1: (TS28, RT-PCR); (TS28, RT-PCR) PMID:11030753
- Kif3a (kinesin family member 3A): (TS28, RT-PCR) PMID:21909995
- Mir219a-2: (TS28, RT-PCR) PMID:17597072
- Plxna1: (TS27, RNA in situ) PMID:15661641; (TS23, RNA in situ)
- Ap4e1: (TS28, knock-in reporter) PMID:24194600
- Lrp6: (TS28, RT-PCR) PMID:15265030
- Zfp292 (zinc finger protein 292): (TS23, RNA in situ)
- Foxred2: (TS28, knock-in reporter) PMID:24194600
- Slc35g2: (TS23, RNA in situ) PMID:21267068
- Nagk: (TS28, northern) PMID:10824116; (TS28, knock-in reporter) PMID:24194600
- 2210408I21Rik: (TS28, knock-in reporter) PMID:24194600
- Zfp516: (TS23, RNA in situ) PMID:21267068; (TS23, RNA in situ)
- Gaa: (TS28, northern) PMID:10233847
- Zfp780b: (TS23, RNA in situ)
- Vasn: (TS22, knock-in reporter) PMID:22426063
- Plekhg6: (TS28, northern) PMID:12799088
- Tubb4a: (TS28, knock-in reporter) PMID:24194600; (TS28, RT-PCR); 1 more
- Cds1: (TS28, northern) PMID:16023307; (TS28, RNA in situ) PMID:16023307
- Nron: (TS28, northern) PMID:16141075
- Dad1: (TS28, RT-PCR)
- 8030497I03Rik: (TS20, RNA in situ)
- Zbtb16: (TS23, RNA in situ); (TS27, RT-PCR) PMID:28531375; 9 more
- Cd59b: (TS28, RT-PCR) PMID:11471050
- Bub1b: (TS23, RNA in situ) PMID:21267068
- Papolb: (TS28, RT-PCR) PMID:16024815; (TS28, knock-in reporter) PMID:24194600
- Lrrk1: (TS28, knock-in reporter) PMID:24194600
- Cd84: (TS28, knock-in reporter) PMID:24194600
- Trappc2b: (TS28, knock-in reporter) PMID:24194600
- Ifnk: (TS28, knock-in reporter) PMID:24194600
- Ube2h: (TS28, RT-PCR)
- Nr2f1os: (TS21, RNA in situ)
- Fthl17e: (TS28, RT-PCR) PMID:21079677
- Rnf183: (TS28, knock-in reporter) PMID:24194600; (TS23, RNA in situ)
- Mkrn1: (TS23, RNA in situ); (TS28, northern) PMID:10843807
- Hmgn1: (TS22, RNA in situ) PMID:12466854; (TS28, RT-PCR) PMID:12466854
- Utrn: (TS28, RT-PCR)
- Zfp384: (TS23, RNA in situ)
- Nsmce3: (TS28, northern) PMID:14593116; (TS28, northern) PMID:11782285
- Creb3l1: (TS23, RNA in situ)
- Bcl6b: (TS28, RT-PCR) PMID:34686326; (TS23, RNA in situ)
- Fxyd5: (TS28, northern) PMID:9032278
- Hoxd8 (homeobox D8): (TS20, RNA in situ) PMID:1982431; (TS23, RNA in situ)
- Atoh8: (TS23, RNA in situ)
- Zfp324: (TS23, RNA in situ)
- Kpna2: (TS23, RNA in situ); (TS28, RT-PCR); 4 more
- Zmym4: (TS23, RNA in situ)
- Defb50: (TS28, RT-PCR) PMID:14659016
- Mas1: (TS28, northern) PMID:9268631; (TS28, RNase protection) PMID:11798184
- Lif: (TS28, RNase protection) PMID:7689430
- Nectin4: (TS28, northern) PMID:11544254
- Ralb: (TS24, RNA in situ) PMID:11025226
- Synpo (synaptopodin): (TS21, RNA in situ) PMID:19334288; (TS21, RNA in situ)
- Adamts1: (TS28, RT-PCR) PMID:12466854
- D11Pas27: (TS28, RT-PCR) PMID:12383505
- Hoxa6: (TS23, RNA in situ)
- Thap1: (TS23, RNA in situ)
- Taf1: (TS23, RNA in situ)
- Prkd1: (TS28, RT-PCR)
- D11Pas70: (TS28, RT-PCR) PMID:12383505
- Slc25a28: (TS28, northern) PMID:16511496
- Uba1y: (TS28, RT-PCR) PMID:8948595; (TS28, RT-PCR) PMID:12023983; 12 more
- C1qtnf2: (TS20, RNA in situ); (TS28, knock-in reporter) PMID:24194600
- Tnk1: (TS28, knock-in reporter) PMID:24194600
- Sez6l: (TS28, knock-in reporter) PMID:24194600
- Fbxl13: (TS28, knock-in reporter) PMID:24194600
- Bcr: (TS28, RT-PCR) PMID:14614146
- Ubp1: (TS23, RNA in situ); (TS28, knock-in reporter) PMID:24194600
- Ccr6 (C-C motif chemokine receptor 6): (TS28, knock-in reporter) PMID:24194600; (TS28, RT-PCR)
- Cep126: (TS28, knock-in reporter) PMID:24194600
- Cyp4f16: (TS28, knock-in reporter) PMID:24194600
- Lnx1: (TS28, northern) PMID:9535908
- Cops4: (TS23, RNA in situ)
- Mxd1: (TS28, northern) PMID:7896882
- Zfp217: (TS23, RNA in situ)
- Rnaseh2a: (TS28, immunohistochemistry) PMID:22579044
- Kit: (TS21, RNA in situ) PMID:1713863; (TS20, RT-PCR) PMID:7999045; 17 more
- Cnn3: (TS26, RT-PCR) PMID:17332066; (TS27, RT-PCR) PMID:17332066; 3 more
- Fam151b: (TS28, knock-in reporter) PMID:24194600
- Mertk: (TS28, northern) PMID:7784083
- Bex2: (TS28, RT-PCR) PMID:25143383; (TS21, RT-PCR) PMID:25143383
- Abi3bp: (TS28, knock-in reporter) PMID:24194600
- Dnajb3: (TS28, knock-in reporter) PMID:24194600
- Arhgap32: (TS28, northern) PMID:12819203; (TS28, western) PMID:12819203
- Tuba3a: (TS28, RT-PCR) PMID:34326397
- Pld2 (phospholipase D2): (TS28, northern) PMID:9307024
- Psap: (TS28, RT-PCR) PMID:15469878; (TS28, RT-PCR)
- Meak7: (TS28, RT-PCR) PMID:26668325
- Emx1: (TS28, knock-in reporter) PMID:24194600
- Eif2s2: (TS26, northern) PMID:12051830; (TS28, northern) PMID:12051830
- Tcf7l1: (TS23, RNA in situ)
- Apc: (TS23, RNA in situ); (TS28, RT-PCR)
- Glipr2: (TS28, RT-PCR) PMID:33222586
- Mageb1: (TS28, RT-PCR); (TS28, RT-PCR) PMID:7590750; 2 more
- Mrps7: (TS28, RT-PCR) PMID:32987154
- Acd (adrenocortical dysplasia): (TS28, northern) PMID:15537664
- Spag1: (TS28, northern) PMID:10527845
- E2f4: (TS23, RNA in situ); (TS28, northern) PMID:7958925
- D430032J08Rik: (TS23, RT-PCR) PMID:24048575; (TS28, RT-PCR) PMID:24048575; 2 more
- Mrpl37: (TS28, RT-PCR) PMID:32987154
- Cdo1: (TS22, RNA in situ) PMID:26119969
- Igfbp6: (TS28, northern) PMID:7529732
- Ogn: (TS28, knock-in reporter) PMID:24194600
- Foxo3 (forkhead box O3): (TS28, knock-in reporter) PMID:24194600; (TS23, RNA in situ)
- Irf1: (TS23, RNA in situ) PMID:21267068
- Usp22: (TS28, knock-in reporter) PMID:24194600; (TS20, knock-in reporter) PMID:30718289; 1 more
- Tmem237: (TS28, knock-in reporter) PMID:24194600
- Mlh1 (mutL homolog 1): (TS28, knock-in reporter) PMID:24194600; (TS28, RT-PCR) PMID:16564520
- Mknk1: (TS28, northern) PMID:9155017
- Ager (advanced glycosylation end product-specific receptor): (TS28, RT-PCR)
- Ckap4: (TS28, knock-in reporter) PMID:24194600
- H2-Q6: (TS28, RT-PCR) PMID:18416856
- Magee1: (TS26, RT-PCR); (TS28, RT-PCR); 1 more
- H2bc22: (TS28, northern) PMID:2707490
- Gpr37: (TS28, RT-PCR) PMID:28341812; (TS28, RT-PCR); 2 more
- Mrps23 (mitochondrial ribosomal protein S23): (TS21, RNA in situ); (TS28, RT-PCR) PMID:32987154
- Il11ra1: (TS28, northern) PMID:8662802; (TS28, RT-PCR) PMID:9073505; 1 more
- Aplnr: (TS28, knock-in reporter) PMID:24194600
- Pisrt1: (TS21, RNA in situ) PMID:16137905; (TS24, RT-PCR) PMID:16137905; 3 more
- Ywhaq: (TS28, RT-PCR)
- Mlxip: (TS23, RNA in situ)
- Steap3: (TS28, knock-in reporter) PMID:24194600
- Olah: (TS28, knock-in reporter) PMID:24194600
- Ccl4: (TS23, RNA in situ)
- Amy: (TS28, RT-PCR)
- Sdsl: (TS28, RT-PCR) PMID:15757516
- Hsd3b1: (TS20, RT-PCR) PMID:32274496; (TS20, RT-PCR) PMID:15533830; 39 more
- Emilin3 (elastin microfibril interfacer 3): (TS28, RT-PCR) PMID:22334695; (TS22, RNA in situ) PMID:22334695; 3 more
- Elavl1: (TS28, knock-in reporter) PMID:24194600; (TS28, northern) PMID:9763509; 5 more
- Sema3b: (TS23, RNA in situ)
- Tbr1: (TS28, knock-in reporter) PMID:24194600
- Vps11: (TS28, RT-PCR) PMID:31059511
- Lrrc49: (TS28, knock-in reporter) PMID:24194600
- Mir9-3: (TS28, RT-PCR) PMID:17597072
- Per2: (TS23, RNA in situ) PMID:21267068
- Cast: (TS28, knock-in reporter) PMID:24194600
- Cdh1: (TS23, immunohistochemistry) PMID:19124014; (TS27, immunohistochemistry) PMID:19124014; 9 more
- Rtkn: (TS28, RT-PCR)
- Jam3: (TS28, RT-PCR) PMID:16914739; (TS28, knock-in reporter) PMID:24194600
- Nin: (TS28, knock-in reporter) PMID:24194600
- Fbxo44: (TS28, knock-in reporter) PMID:24194600
- Zfp638 (zinc finger protein 638): (TS23, RNA in situ)
- Evl: (TS28, knock-in reporter) PMID:24194600; (TS28, western) PMID:10069337
- Wbp4 (WW domain binding protein 4): (TS23, RNA in situ)
- Fhl4: (TS23, RNA in situ)
- Gabrb2: (TS28, RT-PCR) PMID:15939374
- Coq10a: (TS24, RNA in situ) PMID:15226823
- Col2a1: (TS20, RNA in situ) PMID:12606408; (TS21, RNA in situ) PMID:12606408; 6 more
- Lrrfip1: (TS28, RT-PCR) PMID:26586428; (TS28, knock-in reporter) PMID:24194600
- Pabpc1l (poly(A) binding protein, cytoplasmic 1-like): (TS28, RT-PCR) PMID:15630085
- Slc11a2: (TS28, RT-PCR) PMID:8661115
- Stk16: (TS28, knock-in reporter) PMID:24194600; (TS28, northern) PMID:9817935; 2 more
- Aebp1 (AE binding protein 1): (TS28, knock-in reporter) PMID:24194600
- Birc5: (TS28, northern) PMID:9990045; (TS23, RNA in situ)
- Cdh20: (TS28, RNase protection) PMID:10433813
- Naip5: (TS23, RNA in situ); (TS28, RT-PCR) PMID:11030753
- Dhh: (TS24, RNA in situ) PMID:15581876; (TS26, RT-PCR) PMID:35119382; 30 more
- Cxxc1: (TS23, RNA in situ)
- Enpep: (TS21, RNA in situ) PMID:19334288; (TS21, RNA in situ)
- Zbtb46: (TS23, RNA in situ)
- Fzd9: (TS28, northern) PMID:10198163
- Pskh1: (TS28, knock-in reporter) PMID:24194600
- Lrrk2: (TS28, RT-PCR) PMID:20403420; (TS28, RNA in situ) PMID:20403420
- Prkcg: (TS28, RT-PCR) PMID:18603407; (TS28, RT-PCR)
- Igf1: (TS24, western) PMID:14568566; (TS22, western) PMID:14568566; 11 more
- Nr5a1: (TS21, RNA in situ) PMID:12835383; (TS21, RNA in situ) PMID:39629665; 25 more
- Bbs10: (TS28, knock-in reporter) PMID:24194600
- Ahnak: (TS28, knock-in reporter) PMID:24194600; (TS23, RNA in situ)
- Pik3c3: (TS28, RT-PCR) PMID:31059511
- Nkx1-2: (TS28, northern) PMID:10681422; (TS23, RNA in situ); 1 more
- Wwtr1: (TS23, RNA in situ); (TS28, RT-PCR) PMID:22154806
- Rcor2: (TS23, RNA in situ)
- Cnih2: (TS28, knock-in reporter) PMID:24194600
- Mark3: (TS28, northern) PMID:8346215
- Ikzf3: (TS28, knock-in reporter) PMID:24194600
- Lonp1: (TS28, northern) PMID:12657466; (TS23, RNA in situ) PMID:21267068
- Enc1: (TS21, RNA in situ)
- Mapk14: (TS28, western) PMID:16135819; (TS28, immunohistochemistry) PMID:16135819
- Zbtb37: (TS23, RNA in situ)
- Nprl3: (TS28, northern) PMID:8838797
- Afg2a: (TS28, knock-in reporter) PMID:24194600
- Hoxb9: (TS28, RT-PCR); (TS23, RNA in situ)
- Acta1: (TS28, RT-PCR); (TS28, western) PMID:16124007
- Mrpl42: (TS28, RT-PCR) PMID:32987154
- Tmem43: (TS28, knock-in reporter) PMID:24194600
- Mbnl1: (TS28, northern) PMID:12915312
- Ticam1: (TS23, RNA in situ)
- Mir6240: (TS22, RT-PCR) PMID:41255714; (TS20, RT-PCR) PMID:41255714
- Flt1: (TS28, RT-PCR)
- Myf5: (TS23, RNA in situ)
- Cst12: (TS21, RT-PCR) PMID:18391548; (TS25, RT-PCR) PMID:18391548; 2 more
- Rab5a: (TS28, knock-in reporter) PMID:24194600
- Ascc2: (TS28, knock-in reporter) PMID:24194600
- Rbm11: (TS27, RT-PCR) PMID:21984414; (TS28, RT-PCR) PMID:12466854; 1 more
- Gjb4: (TS25, RT-PCR) PMID:15255617; (TS28, knock-in reporter) PMID:24194600
- Nlrp4f: (TS28, RT-PCR) PMID:31575650
- Abl1: (TS28, northern) PMID:3594566
- Ccnd3: (TS24, RT-PCR) PMID:28107452; (TS28, northern) PMID:7537638
- Ppp2r1b: (TS23, RNA in situ)
- Zik1: (TS23, RNA in situ)
- Osbpl11: (TS28, RT-PCR) PMID:12215260
- Keg1: (TS28, knock-in reporter) PMID:24194600
- Tub (TUB bipartite transcription factor): (TS28, northern) PMID:9700199
- Smarca4: (TS28, northern) PMID:7904967; (TS23, RNA in situ); 1 more
- Ghsr: (TS28, knock-in reporter) PMID:24194600
- Bcl7b: (TS27, RT-PCR) PMID:17332066; (TS24, RT-PCR) PMID:17332066; 3 more
- Cnr2: (TS28, RT-PCR)
- Xlr (X-linked lymphocyte-regulated): (TS22, RT-PCR) PMID:17475928; (TS28, RT-PCR) PMID:17475928; 5 more
- Id1: (TS21, RNA in situ); (TS28, northern) PMID:1426618; 3 more
- Acbd3: (TS28, knock-in reporter) PMID:24194600
- Epcip (exosomal polycystin 1 interacting protein): (TS28, RT-PCR) PMID:12466854
- Zkscan6: (TS23, RNA in situ)
- Abcd4: (TS28, northern) PMID:9738957
- Il20rb: (TS28, knock-in reporter) PMID:24194600
- Rplp0: (TS28, RT-PCR) PMID:18391541; (TS28, northern) PMID:18391541
- Esrra: (TS28, northern) PMID:9271417; (TS28, northern) PMID:9256346; 3 more
- Slc23a3: (TS28, RT-PCR)
- Tbx19: (TS23, RNA in situ)
- Dvl3: (TS28, RT-PCR)
- Trps1: (TS23, RNA in situ); (TS22, RNA in situ) PMID:14516672
- Rbp4: (TS28, knock-in reporter) PMID:24194600
- Wfdc8: (TS28, RT-PCR) PMID:12909348
- Ror2: (TS21, RNA in situ) PMID:24753105; (TS26, immunohistochemistry) PMID:24753105; 1 more
- Plk3: (TS28, RT-PCR) PMID:21574244
- Gpr139: (TS28, knock-in reporter) PMID:24194600; (TS28, RT-PCR) PMID:16378626
- Smchd1: (TS20, RNA in situ); (TS20, RNA in situ) PMID:19334288
- Hoxc9 (homeobox C9): (TS28, RT-PCR); (TS28, northern) PMID:1353983
- Usp14: (TS28, knock-in reporter) PMID:24194600
- Sap30bp: (TS23, RNA in situ)
- Adgre1: (TS28, immunohistochemistry) PMID:23499552
- Wdr55: (TS28, northern) PMID:15902260
- Slit1: (TS28, knock-in reporter) PMID:24194600
- Zfp318: (TS23, RNA in situ)
- Atp6v0a1: (TS28, northern) PMID:10722719; (TS28, northern) PMID:10702241; 1 more
- Map4k2: (TS23, RNA in situ); (TS28, RT-PCR)
- Akt3: (TS28, RT-PCR) PMID:12783884; (TS28, western) PMID:20665729
- Kctd19: (TS28, western) PMID:33961623; (TS28, RT-PCR) PMID:33961623
- Plcb1: (TS28, RT-PCR)
- Nutf2: (TS28, knock-in reporter) PMID:24194600; (TS23, RNA in situ) PMID:21267068

Identifier: EMAPA:17972
Parent terms: is a gonad; is a organ; is a male reproductive gland or organ; part of male reproductive system
Child terms with annotated genes: mediastinum testis (3); rete testis (27); seminiferous cord (806); interstitium of the testis (307); tunica albuginea of testis (18); primary sex cord (928); developing vasculature of testis (56); vasculature of testis (26); seminiferous tubule (775); testis cortical region (7); testis medullary region (6); testis mesenchyme (48); testis epithelium (83)
